Disease: cerebral infarction
Species: Homo sapiens
Database: Rat Genome Database disease ontology annotations
Description: A cerebrovascular disease that is characterized by an area of necrotic tissue in the brain resulting from a blockage or narrowing in the arteries supplying blood and oxygen to the brain.
Identifier: DOID:3526
Synonyms: AIS; anterior choroidal artery infarction; arterial ischemic stroke; Cerebral infarct; cerebral infarctions; cerebral ischemic stroke
Parent terms: is a brain infarction
Child terms with annotated genes: autosomal recessive cerebral arteriopathy with subcortical infarcts and leukoencephalopathy 1 (1); autosomal recessive cerebral arteriopathy with subcortical infarcts and leukoencephalopathy 2 (1); middle cerebral artery infarction (205); Multi-Infarct Dementia (5)
Evidence codes: EXP inferred from experiment; HDA high-throughput direct assay; HEP high-throughput expression pattern; IAGP association of genotype and phenotype; IDA direct assay; IEP expression pattern; IMP mutant phenotype; ISO sequence orthology

Genes annotated directly (104):
- A2M (alpha-2-macroglobulin): disease progression, IEP PMID:28266892
- ACE (angiotensin I converting enzyme): IAGP PMID:11596779
- ADH1B (alcohol dehydrogenase 1B (class I), beta polypeptide): EXP from CTD PMID:15534263
- ADORA1 (adenosine A1 receptor): ISO PMID:17067559
- AGER (advanced glycosylation end-product specific receptor): IEP PMID:23288172
- AGXT2 (alanine--glyoxylate aminotransferase 2): onset, IAGP PMID:26984639
- AHSP (alpha hemoglobin stabilizing protein): HEP PMID:29284304
- ALOX5AP (arachidonate 5-lipoxygenase activating protein): IAGP from ClinVar | susceptibility, IAGP from OMIM
- AMH (anti-Mullerian hormone): severity, HDA PMID:35345488
- ANG (angiogenin): severity, IEP PMID:17823536
- ANXA1 (annexin A1): treatment, ISO PMID:22617647
- APOA5 (apolipoprotein A5): IAGP PMID:19107359
- APOB (apolipoprotein B): IEP PMID:2352345
- APOE (apolipoprotein E): susceptibility, IAGP PMID:17016617
- AR (androgen receptor): IAGP from ClinVar
- BHMT (betaine--homocysteine S-methyltransferase): susceptibility, IAGP PMID:20458436
- BRINP3 (BMP/retinoic acid inducible neural specific 3): IEP PMID:26717922
- CARTPT (CART prepropeptide): ameliorates, ISO PMID:16971488
- CBS (cystathionine beta-synthase): susceptibility, IAGP PMID:20458436
- CCL2 (C-C motif chemokine ligand 2): treatment, ISO PMID:29111308
- CCL3 (C-C motif chemokine ligand 3): treatment, ISO PMID:29111308
- CCR5 (C-C motif chemokine receptor 5): ISO PMID:23602964
- CD36 (CD36 molecule (CD36 blood group)): ISO PMID:22718544
- EPHX2 (epoxide hydrolase 2): ISO PMID:16306811
- F2 (coagulation factor II, thrombin): IAGP from OMIM; IAGP from ClinVar PMID:14629473; IAGP from ClinVar PMID:20301327
- F5 (coagulation factor V): IAGP from ClinVar PMID:11950065; IAGP from ClinVar PMID:12816860; IAGP from ClinVar PMID:16199547; 1 more | susceptibility, IAGP from OMIM
- F7 (coagulation factor VII): IEP PMID:14733777 | treatment, IDA PMID:21998055
- FBN1 (fibrillin 1): IAGP from ClinVar PMID:10533071
- FOLH1 (folate hydrolase 1): susceptibility, IAGP PMID:20458436
- GCH1 (GTP cyclohydrolase 1): IAGP PMID:21963893 | exacerbates, IAGP PMID:21181356 | treatment, ISO PMID:16282548
- GP6 (glycoprotein VI platelet): ameliorates, ISO PMID:34237320
- GPX3 (glutathione peroxidase 3): IAGP PMID:17122425; IAGP PMID:25126700 | susceptibility, IAGP PMID:20946167
- GRIN1 (glutamate ionotropic receptor NMDA type subunit 1): severity, IDA PMID:23723305
- GSN (gelsolin): severity, IEP PMID:21481565
- H19 (H19 imprinted maternally expressed transcript): ISO PMID:30778327 | ameliorates, ISO PMID:36453417 | disease progression, IEP PMID:36453417 | susceptibility, IAGP PMID:28203482; IAGP PMID:33541284
- HBA1 (hemoglobin subunit alpha 1): EXP from CTD PMID:1634355
- HIF1A (hypoxia inducible factor 1 subunit alpha): severity, IEP PMID:34708885
- HLA-A (major histocompatibility complex, class I, A): susceptibility, IAGP PMID:24767290
- HLA-B (major histocompatibility complex, class I, B): susceptibility, IAGP PMID:24767290
- HLA-DRB1 (major histocompatibility complex, class II, DR beta 1): susceptibility, IAGP PMID:24767290
- HMGB1 (high mobility group box 1): IEP PMID:23288172
- HMOX1 (heme oxygenase 1): ISO PMID:23311871
- HNF1A (HNF1 homeobox A): susceptibility, IAGP PMID:28035729
- ICAM1 (intercellular adhesion molecule 1): ISO PMID:20083630
- IFNB1 (interferon beta 1): susceptibility, IAGP PMID:31810024
- IL10 (interleukin 10): treatment, ISO PMID:29111308
- IL18 (interleukin 18): treatment, ISO PMID:20584315
- IL1B (interleukin 1 beta): treatment, ISO PMID:29111308
- IL6 (interleukin 6): treatment, ISO PMID:29111308
- IRF8 (interferon regulatory factor 8): exacerbates, ISO PMID:24528256
- ITGA9 (integrin subunit alpha 9): susceptibility, IAGP PMID:21764681
- ITGAM (integrin subunit alpha M): IEP PMID:31355307
- KALRN (kalirin RhoGEF kinase): sexual dimorphism, IAGP PMID:28706949 | susceptibility, IAGP PMID:20107840; IAGP PMID:25917671
- KCNN4 (potassium calcium-activated channel subfamily N member 4): ameliorates, IMP PMID:29037241
- LINC02875 (long independently transcribed non-coding RNA 2875): severity, HDA PMID:35345488
- LIPG (lipase G, endothelial type): susceptibility, IAGP PMID:17016617
- LPA (lipoprotein(a)): IEP PMID:12894903; IEP PMID:1440702
- LTA (lymphotoxin alpha): IAGP PMID:14593215
- LTC4S (leukotriene C4 synthase): IAGP PMID:19280718
- MAP2 (microtubule associated protein 2): ISO PMID:22444278
- MAP3K5 (mitogen-activated protein kinase kinase kinase 5): treatment, ISO PMID:23968852
- MIR145 (microRNA 145): IEP PMID:22370881 | ameliorates, ISO PMID:26722607
- MIR21 (microRNA 21): ISO PMID:20840605
- MIR210 (microRNA 210): severity, IEP PMID:21622133; IEP PMID:34708885 | treatment, ISO PMID:29111308
- MIR223 (microRNA 223): treatment, ISO PMID:28469772
- MIR30A (microRNA 30a): treatment, ISO PMID:28469772
- MIR383 (microRNA 383): treatment, ISO PMID:28469772
- MIR494 (microRNA 494): disease progression, IEP PMID:32239566
- MMP2 (matrix metallopeptidase 2): EXP from CTD PMID:16846501
- MMP9 (matrix metallopeptidase 9): EXP from CTD PMID:16846501
- MTHFR (methylenetetrahydrofolate reductase): IAGP PMID:10929044
- MTR (5-methyltetrahydrofolate-homocysteine methyltransferase): susceptibility, IAGP PMID:20458436
- MYRF (myelin regulatory factor): IAGP PMID:36193932
- NDUFA13 (NADH:ubiquinone oxidoreductase subunit A13): ISO PMID:17523870
- NPY (neuropeptide Y): EXP from CTD PMID:11821007; ISO PMID:17123484
- NR1H3 (nuclear receptor subfamily 1 group H member 3): susceptibility, IAGP PMID:21903943
- NTRK2 (neurotrophic receptor tyrosine kinase 2): IAGP PMID:33209049
- PARK7 (Parkinsonism associated deglycase): ISO PMID:18003894 | treatment, IMP PMID:18003894
- PDX1 (pancreatic and duodenal homeobox 1): IAGP PMID:18506375
- PHACTR1 (phosphatase and actin regulator 1): IAGP PMID:23042660
- PLA2G7 (phospholipase A2 group VII): IEP PMID:18201705
- PLAT (plasminogen activator, tissue type): EXP from CTD PMID:1579960
- PLAU (plasminogen activator, urokinase): EXP from CTD PMID:12133459
- PLAUR (plasminogen activator, urokinase receptor): ISO PMID:20138161
- PON1 (paraoxonase 1): susceptibility, IAGP PMID:10729395
- PON2 (paraoxonase 2): susceptibility, IAGP PMID:20458436
- PRDM6 (PR/SET domain 6): severity, HDA PMID:35345488
- PROC (protein C, inactivator of coagulation factors Va and VIIIa): EXP from CTD PMID:33761690
- PROS1 (protein S): IAGP PMID:21172841
- PTGIS (prostaglandin I2 synthase): IAGP PMID:11130769; IAGP PMID:28478978 | exacerbates, IAGP PMID:28108096 | treatment, ISO PMID:11997284
- RBP4 (retinol binding protein 4): IEP PMID:19846170 | exacerbates, IEP PMID:30030781 | severity, IEP PMID:30038059
- SERPINE1 (serpin family E member 1): treatment, ISO PMID:25702149
- SERPING1 (serpin family G member 1): treatment, IDA PMID:10446335
- SH2D1A (SH2 domain containing 1A): IAGP from ClinVar PMID:10598819
- SLC6A1 (solute carrier family 6 member 1): ISO PMID:15349978
- SOS1 (SOS Ras/Rac guanine nucleotide exchange factor 1): IEP PMID:35041140
- TBX2 (T-box transcription factor 2): severity, HDA PMID:35345488
- TBXAS1 (thromboxane A synthase 1): susceptibility, IAGP PMID:19403042
- THBD (thrombomodulin): susceptibility, IAGP PMID:15574195
- TNF (tumor necrosis factor): IAGP PMID:16173529 | treatment, ISO PMID:29111308
- TNFRSF11B (TNF receptor superfamily member 11b): disease progression, IEP PMID:19895657
- TOMM40 (translocase of outer mitochondrial membrane 40): IAGP PMID:26171154
- TYMS (thymidylate synthetase): susceptibility, IAGP PMID:20458436
- VIM (vimentin): ISO PMID:18802758

Shown not to apply (1):
- IFNB1 : no association, ISO PMID:16514094

Further genes annotated to more specific terms (180):
SHH NEFM NOS2 SLC12A2 XRCC1 CXCL10 MIR19A ACVR2B DNMT3A TREM1 NEFH CALCA TLR2 CASP3 SMOX HTRA1 G6PD CYP2E1 GRPEL1 NOTCH3 TGFB1 IL2 CXCR2 IL22 EDN1
ATF3 CDK5 NGF VEGFA SLPI CRP RBFOX3 BNIP3 MAPK1 GLUL IGF1 ALB MTOR GDNF EGR4 NAE1 RELN EGR2 PDGFRA BCAN GABRA6 SPHK2 HDAC4 SLC1A2 NQO1
EPN1 CREB1 HVCN1 FGF21 NOD2 GHSR AK1 CXCR3 DYNLL1 TNFRSF1A AP2B1 BCL2 CLDN5 STAT3 NOX1 MT3 TH TNFAIP6 NCAM1 S100B S100A5 CRH AQP4 MAPT EIF2S1
IL4 CASP9 BECN1 C3 ACVR1 XDH GRIN2B CD86 BNIP3L SERPINH1 HAS2 CASP6 EGR1 SERPINF1 C1QTNF6 HSPA4 GSK3B PLD1 GAP43 F12 ABCC8 BDNF SOD1 GRIN3A F11
EPO PARP1 IREB2 IL1RN PRKCG CAMK2A NFKBIA AGT APAF1 IL5 IL13 ARC BAD IKBKB NGFR UPP1 HAMP RPL28 DICER1 GAPDH INHBA DNMT1 CCL7 HDAC9 SMO
PAWR RGMA GRN MIR107 LIG3 ALOX5 GRIN3B HDAC2 MAPK3 ACE2 FADD EPHB2 PTPRZ1 MIR29B1 BAX NAMPT SIRT1 CXCL2 PDGFRB POLB NFE2L2 SLC2A1 FOS APP SLC9A1
RUNX1 NEFL ENG IRF4 HP MIR140 EPCAM HTRA2 GHRL IL11 ERCC6 CSF3 FGF2 MAG MIR132 AIFM1 IL6ST GRIN2A HDAC5 INA OGG1 ELANE TLR4 HSPD1 SNAP91
IL6R SOD2 JUNB CRTC1 NRG1
